# positive regulation of glutamate neurotransmitter secretion in response to membrane depolarization

Organism: Rattus norvegicus
Source: Gene Ontology annotations
Aspect: biological process
Evidence codes: IMP mutant phenotype; ISO sequence orthology; ISS sequence or structural similarity

Any process that activates or increases the frequency, rate or extent of glutamate secretion in response to membrane depolarization, where glutamate acts as a neurotransmitter.

Genes annotated directly (2):
- Dtnbp1 (dystrobrevin binding protein 1): involved in, IMP PMID:15345706
- Rab3gap1 (RAB3 GTPase activating protein catalytic subunit 1): involved in, ISS (occurs in cerebral cortex); ISO

Identifier: GO:0061646
Parent terms: is a cellular response to stimulus; is a positive regulation of glutamate secretion, neurotransmission
